ACYP2 (Homo sapiens): relations recorded in curated interaction databases

ACYP2 interacts with BCS1L (BioGRID) [PMID 33961781]; CARM1 (BioGRID) [PMID 33961781]; CREBZF (IntAct/BioGRID) [PMID 25416956]; DDX39A (BioGRID) [PMID 32393512]; GFPT2 (BioGRID) [PMID 33961781]; OGA (BioGRID) [PMID 33961781]; PFN1 (BioGRID) [PMID 33596420]; PLEKHA4 (BioGRID) [PMID 31091453]; SULT2B1 (IntAct/BioGRID) [PMID 25416956]; WFDC2 (IntAct) [PMID 25362534].